HuBMAP ASCT+B Annotations
Organism: Homo sapiens
Source: Harmonizome
Anatomical structure and cell type biomarker annotations from the HuBMAP ASCT+B tables

CD4, CD8A (Spleen_CT1_CD8+ T Cell)
STK32A, VCAN (Brain_CT2_Oligo L2-6 OPALIN FTH1P3)
OPALIN (Brain_CT2_Oligo L5-6 OPALIN LDLRAP1)
CD74, LY75-CD302 (Spleen_CT2_DEC205+ DC)
AIF1, CD163, CD68, MRC1 (Pancreas_CT1_Macrophage)
HPGDS (Pancreas_CT1_Ductal cell)
CGB3, CSH1, EGFR, KRT7, PSG4 (Placenta_CT1_syncytiotrophoblast)
APOE, CD163, CD5L, CD68, NGFR (Spleen_CT1_Macrophage)
GYPA (Spleen_CT1_Erythrocyte)
CD69, CXCR3, CXCR6, TRD, TRG (Liver_CT1_gamma delta T cell)
CD19, KRT20, MME, MS4A1, PAX5 (Blood_CT2_immature B cell)
CD28, CD8A (Placenta_CT1_cytotoxic T cell)
FUT4 (Spleen_CT1_Neutrophil)
NRXN1, NRXN3, PLP1, S100B, SOX10 (Heart_CT1_Schwann Cell)
ERBB4, OPALIN, PLP1 (Brain_CT2_Oligo 40)
CD36, LTBP1, SIM1 (Brain_CT2_Mmb 333)
TAC1 (Brain_CT2_Mmb 324)
GATA3, PIP (Skin_CT1_myoepithelial cell)
CD19, CD27, KRT20, MS4A1 (Spleen_CT1_Switched B Cell)
CDH5, PECAM1, VWF (Heart_CT1_endocardial)
CNDP1, RNASE1 (Brain_CT2_Oligo 46)
CSF3R, FCGR3B, MPO, S100A8, S100A9 (Kidney_CT1_Neutrophil)
IL1R1, SRGN (Brain_CT2_VendV 17)
FASN, GPAM, LEP (Heart_CT1_adipocyte)
PTPRC (Kidney_CT1_Leukocyte)
CD160, FCGR3A, FCGR3B, NCAM1, NCR1, NCR3 (Spleen_CT1_NK Cell)
SMN1 (Spleen_CT1_Myofibroblast)
RPE65 (Eye_CT1_retinal pigmented epithelial cell)
CARNS1, CRYAB, SLC5A11, TF (Brain_CT2_Oligo 49)
CD19, KRT20, MS4A1 (Spleen_CT1_B cell)
